Organism: Gallus gallus
Source: Gene Ontology annotations
Aspect: molecular function
Evidence codes: EXP inferred from experiment; IEA electronic annotation; ISS sequence or structural similarity

Genes annotated directly (4):
- ALPL: enables, ISS; IEA
- ENTPD2 (ectonucleoside triphosphate diphosphohydrolase 2): enables, ISS; IEA
- ENTPD5 (ectonucleoside triphosphate diphosphohydrolase 5): enables, ISS; IEA
- ENTPD8 (ectonucleoside triphosphate diphosphohydrolase 8): enables, EXP PMID:11985621; EXP PMID:16101300; IEA

Genes annotated directly: enables, IEA (4):
SLC25A42, CANT1, PGP, A0A8V0XQY2

GO term: ADP phosphatase activity
Catalysis of the reaction: ADP + H2O = AMP + phosphate + H+.
Identifier: GO:0043262
Synonyms: adenosine-diphosphatase activity
Parent terms: is a nucleoside diphosphate phosphatase activity
